Organism: Nakaseomyces glabratus CBS 138
Source: Gene Ontology annotations
Aspect: biological process
Evidence codes: IEA electronic annotation

Genes annotated directly (1):
- CAGL0F04455g: acts upstream of or within, IEA

GO term: protein retention in ER lumen
The retention in the endoplasmic reticulum (ER) lumen of soluble resident proteins. Sorting receptors retrieve proteins with ER localization signals, such as KDEL and HDEL sequences or some transmembrane domains, that have escaped to the cis-Golgi network and return them to the ER. Abnormally folded proteins and unassembled subunits are also selectively retained in the ER.
Identifier: GO:0006621
Parent terms: is a maintenance of protein localization in endoplasmic reticulum
